Organism: Danio rerio
Source: Alliance of Genome Resources disease annotations
Further genes annotated only to more specific terms: 1910
Evidence codes: IEA electronic annotation

Associated genes (125):
- ece1 (endothelin converting enzyme 1): implicated via orthology, IEA based on Ece1 (Rno)
- foxp3b (forkhead box P3b): marker via orthology, IEA based on FOXP3 (Hsa)
- tnfa (tumor necrosis factor a (TNF superfamily, member 2)): marker via orthology, IEA based on TNF (Hsa), Tnf (Rno) | implicated via orthology, IEA based on Tnf (Rno)
- itgb3b (integrin subunit beta 3b): implicated via orthology, IEA based on ITGB3 (Hsa)
- mhc1uma (major histocompatibility complex class I UMA): implicated via orthology, IEA based on HLA-B (Hsa)
- ccl35.2 (chemokine (C-C motif) ligand 35, duplicate 2): marker via orthology, IEA based on CCL3 (Hsa)
- lgals9l5 (lectin, galactoside-binding, soluble, 9 (galectin 9)-like 5): implicated via orthology, IEA based on Lgals9l1 (Rno)
- il10 (interleukin 10): implicated via orthology, IEA based on IL10 (Hsa), Il10 (Rno)
- lgals9l4 (lectin, galactoside-binding, soluble, 9 (galectin 9)-like 4): implicated via orthology, IEA based on Lgals9l1 (Rno)
- ccl38.1 (chemokine (C-C motif) ligand 38, duplicate 1): implicated via orthology, IEA based on CCL2 (Hsa)
- gfer (growth factor, augmenter of liver regeneration (ERV1 homolog, S. cerevisiae)): marker via orthology, IEA based on Gfer (Rno)
- prrc2a (proline-rich coiled-coil 2A): implicated via orthology, IEA based on PRRC2A (Hsa)
- tpmt.2 (thiopurine S-methyltransferase, tandem duplicate 2): implicated via orthology, IEA based on TPMT (Hsa)
- bag6l (BCL2 associated athanogene 6, like): implicated via orthology, IEA based on BAG6 (Hsa)
- il21 (interleukin 21): implicated via orthology, IEA based on IL21 (Hsa)
- apoa1b (apolipoprotein A1b): marker via orthology, IEA based on APOA1 (Hsa)
- il17a/f1 (interleukin 17a/f1): marker via orthology, IEA based on Il17a (Rno)
- nppa (natriuretic peptide A): implicated via orthology, IEA based on NPPA (Hsa)
- ern2 (endoplasmic reticulum to nucleus signaling 2): marker via orthology, IEA based on Ern1 (Rno)
- badb (BCL2 associated agonist of cell death b): marker via orthology, IEA based on Bad (Rno)
- myca (MYC proto-oncogene, bHLH transcription factor a): implicated via orthology, IEA based on Myc (Rno)
- stat4 (signal transducer and activator of transcription 4): implicated via orthology, IEA based on STAT4 (Hsa)
- pou2f1b (POU class 2 homeobox 1b): implicated via orthology, IEA based on nub (Dme)
- mhc2dcb (major histocompatibility complex class II DCB gene): implicated via orthology, IEA based on RT1-Bb (Rno)
- casp3a (caspase 3, apoptosis-related cysteine peptidase a): marker via orthology, IEA based on Casp3 (Rno)
- mmp30 (matrix metallopeptidase 30): marker via orthology, IEA based on MMP3 (Hsa)
- mhc1lea (major histocompatibility complex class I LEA): marker via orthology, IEA based on Raet1l (Rno)
- chrna3 (cholinergic receptor, nicotinic, alpha 3): marker via orthology, IEA based on Chrna3 (Rno)
- spi1b (Spi-1 proto-oncogene b): implicated via orthology, IEA based on Spi1 (Rno)
- gstt1b (glutathione S-transferase theta 1b): implicated via orthology, IEA based on GSTT1 (Hsa)
- mhc1zja (major histocompatibility complex class I ZJA): implicated via orthology, IEA based on HLA-B (Hsa)
- gp9 (glycoprotein IX platelet): implicated via orthology, IEA based on GP9 (Hsa)
- dhodh (dihydroorotate dehydrogenase): implicated via orthology, IEA based on Dhodh (Rno)
- csf3a (colony stimulating factor 3 (granulocyte) a): marker via orthology, IEA based on CSF3 (Hsa)
- mhc1zda (major histocompatibility complex class I ZDA): implicated via orthology, IEA based on HLA-B (Hsa)
- acvr2ba (activin A receptor type 2Ba): implicated via orthology, IEA based on ACVR2B (Hsa)
- il1b (interleukin 1, beta): implicated via orthology, IEA based on IL1B (Hsa) | marker via orthology, IEA based on IL1B (Hsa)
- tpo (thyroid peroxidase): implicated via orthology, IEA based on TPO (Hsa)
- csf3b (colony stimulating factor 3 (granulocyte) b): marker via orthology, IEA based on CSF3 (Hsa)
- mhc1zea (major histocompatibility complex class I ZEA): implicated via orthology, IEA based on HLA-B (Hsa)
- kita (KIT proto-oncogene, receptor tyrosine kinase a): marker via orthology, IEA based on Kit (Rno)
- rela (RELA proto-oncogene, NF-kB subunit a): marker via orthology, IEA based on Rela (Rno)
- mhc1zca (major histocompatibility complex class I ZCA): implicated via orthology, IEA based on HLA-B (Hsa)
- plaub (plasminogen activator, urokinase b): marker via orthology, IEA based on PLAU (Hsa)
- fto (FTO alpha-ketoglutarate dependent dioxygenase): implicated via orthology, IEA based on FTO (Hsa)
- muc2.1 (mucin 2.1): marker via orthology, IEA based on Muc2 (Rno)
- mhc1lfa (major histocompatibility complex class I LFA): marker via orthology, IEA based on Raet1l (Rno)
- col1a2 (collagen, type I, alpha 2): marker via orthology, IEA based on COL1A2 (Hsa)
- relb (RELB proto-oncogene, NF-kB subunit): implicated via orthology, IEA based on Relb (Rno)
- rapgef3 (Rap guanine nucleotide exchange factor (GEF) 3): implicated via orthology, IEA based on Rapgef3 (Rno)
- tbx21 (T-box transcription factor 21): marker via orthology, IEA based on Tbx21 (Rno)
- pou2f2a (POU class 2 homeobox 2a): implicated via orthology, IEA based on nub (Dme)
- cd40lg (CD40 ligand): marker via orthology, IEA based on CD40LG (Hsa) | implicated via orthology, IEA based on Cd40lg (Rno)
- bcl2a (BCL2 apoptosis regulator a): marker via orthology, IEA based on Bcl2 (Rno)
- lgals9l6 (lectin, galactoside-binding, soluble, 9 (galectin 9)-like 6): implicated via orthology, IEA based on Lgals9l1 (Rno)
- il15 (interleukin 15): marker via orthology, IEA based on Il15 (Rno)
- psmb9a (proteasome 20S subunit beta 9a): marker via orthology, IEA based on Psmb9 (Rno)
- csf1a (colony stimulating factor 1a (macrophage)): marker via orthology, IEA based on CSF1 (Hsa), Csf1 (Rno)
- pou2f1a (POU class 2 homeobox 1a): implicated via orthology, IEA based on nub (Dme)
- mhc1laa (major histocompatibility complex class I LAA): marker via orthology, IEA based on Raet1l (Rno)
- traf2b (Tnf receptor-associated factor 2b): marker via orthology, IEA based on Traf2 (Rno)
- bada (BCL2 associated agonist of cell death a): marker via orthology, IEA based on Bad (Rno)
- plaua (plasminogen activator, urokinase a): marker via orthology, IEA based on PLAU (Hsa)
- il17a/f3 (interleukin 17a/f3): marker via orthology, IEA based on Il17a (Rno)
- csf1ra (colony stimulating factor 1 receptor, a): implicated via orthology, IEA based on Csf1r (Rno)
- itgb3a (integrin subunit beta 3a): implicated via orthology, IEA based on ITGB3 (Hsa)
- arrb1 (arrestin, beta 1): marker via orthology, IEA based on Arrb1 (Rno)
- cd4-1 (CD4-1 molecule): implicated via orthology, IEA based on Cd4 (Rno)
- pou2f3 (POU class 2 homeobox 3): implicated via orthology, IEA based on nub (Dme)
- sele (selectin E): marker via orthology, IEA based on SELL (Hsa)
- cd40 (CD40 molecule, TNF receptor superfamily member 5): marker via orthology, IEA based on CD40 (Hsa) | implicated via orthology, IEA based on CD40 (Hsa), Cd40 (Rno)
- mhc1zfa (major histocompatibility complex class I ZFA): implicated via orthology, IEA based on HLA-B (Hsa)
- havcr1 (hepatitis A virus cellular receptor 1): marker via orthology, IEA based on HAVCR1 (Hsa)
- hspd1 (heat shock protein family D (Hsp60) member 1): marker via orthology, IEA based on Hspd1 (Rno)
- nr3c1 (nuclear receptor subfamily 3, group C, member 1 (glucocorticoid receptor)): implicated via orthology, IEA based on NR3C1 (Hsa)
- ezh2 (enhancer of zeste 2 polycomb repressive complex 2 subunit): implicated via orthology, IEA based on Ezh2 (Rno)
- got2b (glutamic-oxaloacetic transaminase 2b, mitochondrial): implicated via orthology, IEA based on Got2 (Rno)
- pdgfd (platelet derived growth factor d): marker via orthology, IEA based on Pdgfd (Rno)
- mhc2dbb (major histocompatibility complex class II DBB gene): implicated via orthology, IEA based on RT1-Bb (Rno)
- ccl38.6 (chemokine (C-C motif) ligand 38, duplicate 6): implicated via orthology, IEA based on CCL2 (Hsa)
- pin1 (peptidylprolyl cis/trans isomerase, NIMA-interacting 1): implicated via orthology, IEA based on Pin1 (Rno)
- apoa1a (apolipoprotein A1a): marker via orthology, IEA based on APOA1 (Hsa)
- il17a/f2 (interleukin 17a/f2): marker via orthology, IEA based on Il17a (Rno)
- traf2a (Tnf receptor-associated factor 2a): marker via orthology, IEA based on Traf2 (Rno)
- lgals9l1 (lectin, galactoside-binding, soluble, 9 (galectin 9)-like 1): implicated via orthology, IEA based on Lgals9l1 (Rno)
- foxp3a (forkhead box P3a): marker via orthology, IEA based on FOXP3 (Hsa)
- ccr2 (C-C motif chemokine receptor 2): marker via orthology, IEA based on CCR5 (Hsa)
- arrb2b (arrestin, beta 2b): marker via orthology, IEA based on Arrb2 (Rno)
- pou2f2b (POU class 2 homeobox 2b): implicated via orthology, IEA based on nub (Dme)
- tnfrsf1b (tumor necrosis factor receptor superfamily, member 1B): marker via orthology, IEA based on TNFRSF1B (Hsa), Tnfrsf1b (Rno)
- got2a (glutamic-oxaloacetic transaminase 2a, mitochondrial): implicated via orthology, IEA based on Got2 (Rno)
- ccl35.1 (chemokine (C-C motif) ligand 35, duplicate 1): marker via orthology, IEA based on CCL3 (Hsa)
- mhc1zba (major histocompatibility complex class I ZBA): implicated via orthology, IEA based on HLA-B (Hsa)
- mhc1uba (major histocompatibility complex class I UBA): implicated via orthology, IEA based on HLA-B (Hsa)
- ccr11.1 (chemokine (C-C motif) receptor 11.1): marker via orthology, IEA based on CCR5 (Hsa), Ccr5 (Rno)
- baxa (BCL2 associated X, apoptosis regulator a): marker via orthology, IEA based on Bax (Rno)
- cd28 (CD28 molecule): implicated via orthology, IEA based on CTLA4 (Hsa), Ctla4 (Rno); IEA based on CTLA4 (Hsa)
- plat (plasminogen activator, tissue): marker via orthology, IEA based on PLAT (Hsa)
- gstt1a (glutathione S-transferase theta 1a): implicated via orthology, IEA based on GSTT1 (Hsa)
- mhc2dgb (major histocompatibility complex class II DGB gene): implicated via orthology, IEA based on RT1-Bb (Rno)
- tbxa2r (thromboxane A2 receptor): implicated via orthology, IEA based on Tbxa2r (Rno)
- mycb (MYC proto-oncogene, bHLH transcription factor b): implicated via orthology, IEA based on Myc (Rno)
- faslg (Fas ligand (TNF superfamily, member 6)): marker via orthology, IEA based on Faslg (Rno)
- tlr2 (toll-like receptor 2): implicated via orthology, IEA based on TLR2 (Hsa)
- tnfb (tumor necrosis factor b (TNF superfamily, member 2)): marker via orthology, IEA based on Lta (Rno), TNF (Hsa) | implicated via orthology, IEA based on Lta (Rno)
- lgals9l3 (lectin, galactoside-binding, soluble, 9 (galectin 9)-like 3): implicated via orthology, IEA based on Lgals9l1 (Rno)
- casp3b (caspase 3, apoptosis-related cysteine peptidase b): marker via orthology, IEA based on Casp3 (Rno)
- mhc2dab (major histocompatibility complex class II DAB gene): implicated via orthology, IEA based on RT1-Bb (Rno)
- havcr2 (hepatitis A virus cellular receptor 2): marker via orthology, IEA based on HAVCR2 (Hsa)
- csf1rb (colony stimulating factor 1 receptor, b): implicated via orthology, IEA based on Csf1r (Rno)
- nfkbiab (nuclear factor of kappa light polypeptide gene enhancer in B-cells inhibitor, alpha b): marker via orthology, IEA based on Nfkbia (Rno)
- pdgfrb (platelet-derived growth factor receptor, beta polypeptide): implicated via orthology, IEA based on Pdgfrb (Rno)
- csf1b (colony stimulating factor 1b (macrophage)): marker via orthology, IEA based on CSF1 (Hsa), Csf1 (Rno)
- bag6 (BAG cochaperone 6): implicated via orthology, IEA based on BAG6 (Hsa)
- chrnb5a (cholinergic receptor, nicotinic, beta 5a): marker via orthology, IEA based on Chrnb4 (Rno)
- zgc:153993 (zgc:153993): marker via orthology, IEA based on Bax (Rno)
- timd4 (T cell immunoglobulin and mucin domain containing 4): marker via orthology, IEA based on Havcr2 (Rno)
- tpmt.1 (thiopurine S-methyltransferase, tandem duplicate 1): implicated via orthology, IEA based on TPMT (Hsa)
- il13 (interleukin 13): implicated via orthology, IEA based on IL13 (Hsa)
- mhc1lba (major histocompatibility complex class I LBA): marker via orthology, IEA based on Raet1l (Rno)
- mhc1lca (major histocompatibility complex class I LCA): marker via orthology, IEA based on Raet1l (Rno)
- ikbkb (inhibitor of nuclear factor kappa B kinase subunit beta): marker via orthology, IEA based on Ikbkb (Rno)
- tlr9 (toll-like receptor 9): implicated via orthology, IEA based on TLR9 (Hsa)
- mhc2d8.45b1 (major histocompatibility complex class II d8.45b1): implicated via orthology, IEA based on RT1-Bb (Rno)
- il1fma (interleukin-1 family member A): implicated via orthology, IEA based on IL1RN (Hsa)

Disease: immune system disease
A disease of anatomical entity that is located in the immune system.
Identifier: DOID:2914
Synonyms: diseases of immune system; Immune Disease; Immune Diseases; Immune Disorder; Immune Disorders; Immune System Diseases
Parent terms: is a disease of anatomical entity; is a Immune & Inflammatory Diseases
Child terms with annotated genes: hypersensitivity reaction disease (132); immune system cancer (380); ICHAD syndrome (1); immunodysregulation with variable immunodeficiency and autoimmunity (1); graft-versus-host disease (59); hemolytic disease of the fetus (5); allergic disease (570); membranoproliferative glomerulonephritis (40); autoimmune disease (1110); primary immunodeficiency disease (1252); lymphatic system disease (800); Growth Hormone Insensitivity with Immune Dysregulation (2); Thrombocytopenic Purpura (29); Immunoproliferative Disorders (522)
